Organism: Rattus norvegicus
Source: Rat Genome Database disease ontology annotations
Evidence codes: ISO sequence orthology

Genes annotated directly (1):
- Mrps22 (mitochondrial ribosomal protein S22): ISO from CTD; ISO from OMIM; ISO from ClinVar PMID:17576681

Disease: combined oxidative phosphorylation deficiency 5
A combined oxidative phosphorylation deficiency characterized by severe hypotonia, lactic academia and congenital hyperammonemia that has material basis in homozygous or compound heterozygous mutation in the MRPS22 gene on chromosome 3q23.
Identifier: DOID:0111473
Synonyms: COXPD5; hypotonia with lactic acidemia and hyperammonemia
Parent terms: is a autosomal recessive disease; is a combined oxidative phosphorylation deficiency
